PD182572
Homo sapiens, Probes & Drugs

Targets (4):
- CBFB (core-binding factor subunit beta): biochemical pActivity 5.6
- METAP1 (methionyl aminopeptidase 1): biochemical pActivity 4.46
- METAP2 (methionyl aminopeptidase 2): cellular pActivity 4.83
- SGSM3 (small G protein signaling modulator 3): biochemical pActivity 5.82
